Organism: Homo sapiens
Source: Harmonizome dataset GO Biological Process Annotations 2025
Set type: biological process
Association: gene-biological process associations from curated gene annotations
Measurement: association by literature curation

Genes (13):
ANTKMT TREM2 IL4 VCP PINK1 PPARA TMSB4X ATPSCKMT PID1 SPHK2 DNAJC30 PARP1 ENO1

Gene set: regulation of ATP biosynthetic process
Any process that modulates the frequency, rate or extent of ATP biosynthetic process. (Gene Ontology, GO_2001169)
Link: http://amigo.geneontology.org/amigo/term/GO:2001169
